Organism: Caenorhabditis elegans
Source: Alliance of Genome Resources curated wild-type expression

Genes expressed here (1):
- pnc-1 (nicotinamidase): (Nematoda Life Stage, in situ reporter) PMID:19820182

Structure: Z4.apaappap
Dorsal uterus; cell of pedigree Z4.apaappap.
Identifier: WBbt:0004085
Parent terms: is a dorsal uterine precursor cell; is a uv2
